Organism: Homo sapiens
Source: Rat Genome Database disease ontology annotations
Evidence codes: IAGP association of genotype and phenotype

Genes annotated directly (1):
- GJB3 (gap junction protein beta 3): IAGP from ClinVar PMID:24033266

Disease: Keratoderma Palmoplantaris Transgrediens
Identifier: DOID:9005662
Synonyms: Erythrokeratodermia Figurata, Congenital Familial, in Plaques; Erythrokeratodermia Variabilis with Erythema Gyratum Repens; Greither Disease; Keratosis palmoplantaris transgrediens et progrediens; transgrediens et progrediens palmoplantar keratoderma
Parent terms: is a erythrokeratodermia variabilis; is a palmoplantar keratosis
